Gene list: presynaptic modulation of chemical synaptic transmission
Species: Homo sapiens
Database: Harmonizome dataset SynGO Synaptic Gene Annotations
Set type: biological term
Association: gene-biological terms associations from curated gene annotations
Measurement: association by literature curation

Genes (49):
OPRM1 DRD4 CHRNB3 PRKCE APBA1 CHRNA7 ADORA2A HTR7 CYTH1 GRM4 CHRNA3 HTR1B BACE1 GSK3B MYO6 GRM2 ABCC8 NRN1 HTR2A NR3C2 ADRB2 PFN2 GLRA3 CHRNA5 ADRA2A
CHRNA4 NRXN3 DRD1 HIP1 CHRNA6 HTR1A CHRM2 APBA2 DGKI ADORA2B YWHAH GRM7 ADCY1 SYT11 DRD2 GIPC1 LAMP5 CHRNB2 NGFR GRIN3A ADORA3 GRM8 ADRA1D NRXN2
